Organism: Homo sapiens
Source: DSigDB
Evidence: PubChem bioassay activity

Targets (2):
- CYP1A2 (cytochrome P450 family 1 subfamily A member 2)
- PPARG (peroxisome proliferator activated receptor gamma): Ratio Potency (uM) 19.439 uM

Compound: 9-Anthroic acid
